Organism: Homo sapiens
Source: Probes & Drugs

Targets (38):
- ATM (ATM serine/threonine kinase): inhibitor; biochemical pActivity 6.75
- MTOR (mechanistic target of rapamycin kinase): inhibitor; biochemical pActivity 6.28
- MAPK14 (mitogen-activated protein kinase 14): inhibitor; biochemical pActivity 5.89
- CDK17 (cyclin dependent kinase 17): inhibitor; biochemical pActivity 5.7
- PIK3CG (phosphatidylinositol-4,5-bisphosphate 3-kinase catalytic subunit gamma): inhibitor; biochemical pActivity 6.0
- SYK (spleen associated tyrosine kinase): inhibitor; biochemical pActivity 5.64
- IKBKE (inhibitor of nuclear factor kappa B kinase subunit epsilon): inhibitor; biochemical pActivity 5.94
- TUBB6 (tubulin beta 6 class V): inhibitor; biochemical pActivity 5.82
- MAPK10 (mitogen-activated protein kinase 10): inhibitor; biochemical pActivity 5.97
- MAP3K6 (mitogen-activated protein kinase kinase kinase 6): inhibitor; biochemical pActivity 5.88
- STK26 (serine/threonine kinase 26): inhibitor; biochemical pActivity 5.63
- FRK (fyn related Src family tyrosine kinase): inhibitor; biochemical pActivity 5.92
- MAPK11 (mitogen-activated protein kinase 11): inhibitor; biochemical pActivity 5.78
- ACVR1B (activin A receptor type 1B): inhibitor; biochemical pActivity 6.09
- MAPK9 (mitogen-activated protein kinase 9): inhibitor; biochemical pActivity 5.63
- PKN3 (protein kinase N3): inhibitor; biochemical pActivity 5.66
- MAPK8 (mitogen-activated protein kinase 8): inhibitor; biochemical pActivity 5.81
- ACVR1 (activin A receptor type 1): inhibitor; biochemical pActivity 5.84
- AURKA (aurora kinase A): inhibitor; biochemical pActivity 5.99
- PIK3C2A (phosphatidylinositol-4-phosphate 3-kinase catalytic subunit type 2 alpha): inhibitor; biochemical pActivity 5.69
- SRC (SRC proto-oncogene, non-receptor tyrosine kinase): inhibitor; biochemical pActivity 5.9
- CSNK2A3 (casein kinase 2 alpha 3): inhibitor; biochemical pActivity 5.67
- ACAD11 (acyl-CoA dehydrogenase family member 11): inhibitor; biochemical pActivity 5.64
- PRKCI (protein kinase C iota): inhibitor; biochemical pActivity 5.67
- ERBB2 (erb-b2 receptor tyrosine kinase 2): biochemical pActivity 7.55
- NEK3 (NIMA related kinase 3): inhibitor; biochemical pActivity 5.61
- STK3 (serine/threonine kinase 3): inhibitor; biochemical pActivity 5.69
- EGFR (epidermal growth factor receptor): inhibitor; biochemical pActivity 6.0
- PIK3C2B (phosphatidylinositol-4-phosphate 3-kinase catalytic subunit type 2 beta): inhibitor; biochemical pActivity 5.94
- CSNK2A1 (casein kinase 2 alpha 1): inhibitor; biochemical pActivity 5.67
- PIM1 (Pim-1 proto-oncogene, serine/threonine kinase): inhibitor; biochemical pActivity 5.95
- CSK (C-terminal Src kinase): inhibitor; biochemical pActivity 5.82
- PRKAG1 (protein kinase AMP-activated non-catalytic subunit gamma 1): inhibitor; biochemical pActivity 5.84
- LIMK1 (LIM domain kinase 1): inhibitor; biochemical pActivity 5.82
- PIK3CD (phosphatidylinositol-4,5-bisphosphate 3-kinase catalytic subunit delta): inhibitor; biochemical pActivity 6.75
- FYN (FYN proto-oncogene, Src family tyrosine kinase): inhibitor; biochemical pActivity 5.97
- AKT2 (AKT serine/threonine kinase 2): inhibitor; biochemical pActivity 5.61
- DCK (deoxycytidine kinase): inhibitor; biochemical pActivity 5.68

Compound: GW615311X
